# Biogrid human PPI interaction cluterized using MCODE algorithm plugin on Cytoscape -- Cluster 1

Organism: Homo sapiens
Source: Enrichr library Enrichr Users Contributed Lists 2020
Set type: gene lists contributed by users
Resource: https://maayanlab.cloud/Enrichr

Genes (334):
HSPA1L, TNFAIP3, GNG2, CDKN2AIP, CSTF2, RPS6KB1, PDK1, KRT18, PSMD13, PRKCQ, MAVS, SH3BP2, BCL10, TNFRSF10B, RPLP0P6, SGK1, HNRNPCL1, XRCC5, RPS4X, RPS10, KRT6A, BCR, RWDD3, RPL37AP8, UBE2D2,
BACH1, RPL38, RPS15A, HNRNPCL2, NEK2, NFKBIB, BARD1, UBE2D3, BRAT1, PSMD14, RPL7A, HNRNPC, KRT9, LGALS3, CDC27, MST1R, RPL19, RHOBTB3, AKT1S1, TAF1B, POLR2H, RPL37A, RPTOR, ANAPC2, PSMB3,
KRT14, PSMD6, MOV10, NPC2, CUL1, MAP3K7, RPL4, XPO1, TRAF2, PSMB7, RACK1, KRT1, SRSF1, PLD1, FN1, PSMD12, EIF4EBP2, RPL13A, RRAGB, PPP2CA, UBE2E1, PSMD1, PSMC4, TRAF1, CSTF1,
FBXO44, RPS18, NLRP2, RPL9, IKBKB, EIF3CL, CSF1R, PSMA6, MED17, RPL27A, TNIP2, KIT, SPTBN1, MYO1C, PLD2, YWHAH, UBASH3A, RPS11, BRCC3, RPS2, SHARPIN, MAD2L1, KRT6B, EGLN1, NLRP7,
AKT1, ITSN2, PPM1B, USP20, PSMC2, EIF4EBP1, PSMA3, GRAP2, PSMD11, TNF, CCT8, YWHAE, UBE2D1, PSMA5, FRS2, PCBP2, RPS3A, FBF1, PSMC1, RPL21, HIF1AN, APPL1, SMC1A, IQGAP1, PIK3CA,
PSMC6, NT5E, PIAS4, PSMD3, BLK, RPS9, SH3GL3, UBE2C, RPSA, TRIP13, TPX2, LAMTOR2, CDC42, RPL23A, TNFRSF10C, TNFRSF10D, RPS5, RHEB, KRT5, RAD51, BRCA2, KRT17, SQSTM1, ASAP1, EIF4E,
RPL15, PDIA3, SNRNP200, SH3GL2, KRT6C, RAD50, RPL18, NFKB1, RPL24, PGAM5, STAT3, USP18, ACACA, RIPK1, OLA1, ZBTB8A, ADRM1, MYH9, MTA2, PSMB6, LYN, RPL13, CDC20, RPL3, PRKCB,
PSMA1, RBX1, EGLN3, BUB3, RPS8, RPL7, EIF3C, MACROD1, FBXO5, COPS3, IKBKG, PSMA2, COMMD1, BTK, DRG1, POLR2E, RPS23, NBN, PRKCA, RRAGD, CBX1, CAD, DCUN1D1, INPP5D, ITGA4,
NCK2, PRKCI, ERC1, BCL2, RICTOR, PTGS2, BIRC3, MLH1, CALM1, FKBP8, XIST, RPL30, PSMB4, SPRY2, FKBP1A, CDC34, MCM7, UBXN1, ATP1B1, CBX5, IRAK1, RPS16, CBX3, VIM, STUB1,
SUPT5H, RPS12, BUB1B, SNX18, RPS20, SORBS2, RPS24, PSMB5, PSMA4, HCK, BRIP1, KRT10, ATP1B3, RPS13, EPAS1, PSMA7, NLRX1, PSMB2, PRKAA1, MSH3, TAB1, YES1, COMMD7, RPLP2, RRAGC,
UCHL5, CDC37, PSMB8, TRPC4AP, SKP2, KRT2, STAP2, UBE2E2, PSMB1, RBBP8, EIF3B, ULK1, FKBP5, TNFRSF10A, HTT, MT-ND1, RPL22, PSMD7, GNB1, RPL8, HNRNPCL4, RAB1A, CEP170, MAP3K14, TRAF6,
TOPBP1, HDAC3, MAD2L1BP, ANAPC1, NFKBIA, CDC16, SNX3, KDR, BCAR1, MSH2, BLNK, NXF1, PXN, PSMD2, HDAC2, POLR2A, TUBA1A, PREX1, EPOR, CUL2, RPL18A, TAB2, IKBKE, MLST8, ZNF148,
BUB1, RPL36, RFC2, TRAF3IP2, ANAPC4, GTF3C4, STAT5A, PARG, FGR, UBE2E3, DEPTOR, UBE2W, KRT16, CTNNB1, RPLP0, RPL14, PSMD8, RPSA2, USP41P, PSMB9, MTOR, GTF3C1, AMBRA1, FKBP1C, RPL31,
MUC1, PRKCE, SH2B2, HTR6, RPL12, UBXN7, SPRY1, COL1A1, USP9X
